GO term: UMP salvage
Species: Canis lupus familiaris
Database: Gene Ontology annotations
Description: Any process which produces UMP, uridine monophosphate, from derivatives of it (e.g. cytidine, uridine, cytosine) without de novo synthesis.
Identifier: GO:0044206
Synonyms: UMP biosynthesis via nucleoside salvage pathway; UMP biosynthetic process via nucleoside salvage pathway
Parent terms: is a UMP biosynthetic process; is a pyrimidine ribonucleotide salvage
Aspect: biological process
Evidence codes: IEA electronic annotation

Genes annotated directly (3):
- UCK1 (uridine-cytidine kinase 1): involved in, IEA
- UCK2 (uridine-cytidine kinase 2): involved in, IEA
- UCKL1 (uridine-cytidine kinase 1 like 1): involved in, IEA
